Organism: Mus musculus
Source: miEAA, GO Annotations indirect mature

microRNAs (61):
- mmu-miR-124-3p
- mmu-miR-19a-3p
- mmu-miR-145a-5p
- mmu-miR-374b-5p
- mmu-miR-592-5p
- mmu-miR-669n
- mmu-miR-599
- mmu-miR-466k
- mmu-miR-17-5p
- mmu-miR-369-3p
- mmu-miR-466j
- mmu-miR-149-5p
- mmu-miR-669a-3-3p
- mmu-miR-466n-5p
- mmu-miR-3065-5p
- mmu-miR-216a-5p
- mmu-miR-298-5p
- mmu-miR-466i-5p
- mmu-miR-669a-3p
- mmu-miR-335-3p
- mmu-miR-223-3p
- mmu-miR-26b-5p
- mmu-miR-181b-5p
- mmu-miR-669m-5p
- mmu-miR-669o-3p
- mmu-miR-495-3p
- mmu-miR-126a-5p
- mmu-miR-214-3p
- mmu-miR-709
- mmu-miR-1298-5p
- mmu-miR-466m-5p
- mmu-miR-466l-5p
- mmu-miR-3087-3p
- mmu-miR-466d-5p
- mmu-miR-296-3p
- mmu-miR-466h-5p
- mmu-let-7b-5p
- mmu-miR-29b-1-5p
- mmu-miR-381-3p
- mmu-miR-150-5p
- mmu-miR-143-3p
- mmu-miR-125b-5p
- mmu-miR-342-5p
- mmu-miR-3967
- mmu-miR-125b-1-3p
- mmu-miR-340-5p
- mmu-miR-669m-3p
- mmu-miR-3104-3p
- mmu-miR-199b-3p
- mmu-miR-351-5p
- mmu-miR-467f
- mmu-miR-155-5p
- mmu-miR-199a-3p
- mmu-miR-182-5p
- mmu-miR-9-5p
- mmu-miR-539-3p
- mmu-miR-3470a
- mmu-miR-101a-3p
- mmu-miR-7b-5p
- mmu-miR-26a-5p
- mmu-miR-1192

microRNA set: positive regulation of nitric-oxide synthase activity (GO:0051000)
